dolichol-linked oligosaccharide biosynthetic process
Canis lupus familiaris, Gene Ontology annotations

The chemical reactions and pathways resulting in the formation of dolichol-linked oligosaccharide, usually by a stepwise addition of glycosyl chains to endoplasmic reticulum membrane-bound dolichol-P.

Identifier: GO:0006488
Synonyms: dolichol-linked oligosaccharide anabolism; dolichol-linked oligosaccharide biosynthesis; dolichol-linked oligosaccharide formation; dolichol-linked oligosaccharide synthesis; N-linked glycan precursor biosynthesis; N-linked glycan precursor biosynthetic process
Parent terms: is a carbohydrate derivative biosynthetic process; part of protein N-linked glycosylation
Child terms with annotated genes: dolichyl diphosphate biosynthetic process (1)
Aspect: biological process
Evidence codes: IBA biological aspect of ancestor; IEA electronic annotation

Genes annotated directly (3):
- ALG11 (ALG11 alpha-1,2-mannosyltransferase): involved in, IBA
- ALG14 (ALG14 UDP-N-acetylglucosaminyltransferase subunit): involved in, IEA; IBA
- DPM2 (dolichyl-phosphate mannosyltransferase subunit 2, regulatory): involved in, IBA

Genes annotated directly: involved in, IEA (7):
A0A8I3PHR6, ALG10, ALG3, ALG9, DPAGT1, MPDU1, RFT1

Genes annotated directly: involved in, IBA; IEA (6):
ALG5, DPM1, ALG8, SRD5A3, ALG2, ALG6

Further genes annotated to more specific terms (1):
- NUS1 (NUS1 dehydrodolichyl diphosphate synthase subunit)
